Organism: Homo sapiens
Source: Gene Ontology annotations
Aspect: biological process
Evidence codes: IDA direct assay; IMP mutant phenotype

Genes annotated directly (2):
- PPIA (peptidylprolyl isomerase A): involved in, IMP PMID:30328013
- TRIM44 (TRIM family member 44): involved in, IDA PMID:23460740

GO term: negative regulation of protein K48-linked ubiquitination
Any process that stops, prevents or reduces the frequency, rate or extent of K48-linked ubiquitination, a protein ubiquitination process in which a polymer of ubiquitin, formed by linkages between lysine residues at position 48 of the ubiquitin monomers, is added to a protein. K48-linked ubiquitination targets the substrate protein for degradation.
Identifier: GO:0061944
Parent terms: is a regulation of protein K48-linked ubiquitination; is a negative regulation of protein polyubiquitination
Regulates: negatively regulates protein K48-linked ubiquitination
